autosomal dominant intellectual developmental disorder 46
Homo sapiens, Rat Genome Database disease ontology annotations

An autosomal dominant intellectual developmental disorder that has material basis in heterozygous mutation in the KCNQ5 gene on chromosome 6q14.

Identifier: DOID:0080237
Synonyms: autosomal dominant mental retardation 46; INTELLECTUAL DISABILITY, AUTOSOMAL DOMINANT 46; KCNQ5-RELATED CONDITION; MRD46
Parent terms: is a autosomal dominant intellectual developmental disorder
Evidence codes: IAGP association of genotype and phenotype

Genes annotated directly (1):
- KCNQ5 (potassium voltage-gated channel subfamily Q member 5): IAGP from ClinVar; IAGP from OMIM; IAGP from ClinVar PMID:25741868; 2 more
